Anti-thyroid-stimulating hormone receptor antibody positivity
Homo sapiens, Human Phenotype Ontology gene annotations

The presence of autoantibodies (immunoglobulins) in the serum that react against thyroid-stimulating hormone.

Identifier: HP:0034189
Synonyms: Anti-thyrotropin receptor antibody; Anti-TSH receptor antibody positivity; TRAbs
Parent terms: is a Anti-thyroid antibody positivity

Genes with this phenotype in their diseases (4):
- AIRE (autoimmune regulator): autoimmune polyendocrine syndrome type 1 (OMIM:240300, 1/4)
- FCGR2C (Fc gamma receptor IIc (gene/pseudogene)): Immune thrombocytopenia (ORPHA:3002, frequent)
- THRB (thyroid hormone receptor beta): thyroid hormone resistance, generalized, autosomal recessive (OMIM:274300, 1/2)
- TRAF3 (TNF receptor associated factor 3): immunodeficiency 132B (OMIM:621096, 1/9)
